# HIR complex

Organism: Arabidopsis thaliana
Source: Gene Ontology annotations
Aspect: cellular component
Evidence codes: IBA biological aspect of ancestor

A protein complex proposed to be involved in replication-independent nucleosome assembly, by promoting histone deposition onto DNA. For example, in Saccharomyces, the complex contains Hir1p, Hir2p, Hir3p, and Hpc2p.

Genes annotated directly (1):
- HIRA (histone chaperone HIRA-like protein): part of, IBA

Identifier: GO:0000417
Synonyms: HIRA complex
Parent terms: is a protein-containing complex
